Organism: Homo sapiens
Source: DSigDB
Evidence: kinase inhibitor profiling, Roche panel

Targets (1):
- PRKD2 (protein kinase D2): Ki 7.94328 nM

Compound: CYCLOHEXYL-{4-[5-(3,4-DICHLOROPHENYL)-2-PIPERIDIN-4-YL-3-PROPYL-3H-IMIDAZOL-4-YL]-PYRIMIDIN-2-YL}AMINE
